SLC16A4 (Homo sapiens): relations recorded in MSigDB transcription factor motif sets

SLC16A4 has its expression controlled by HNF4A; MAZ.